# IMP biosynthetic process

Organism: Aspergillus nidulans FGSC A4
Source: Gene Ontology annotations
Aspect: biological process
Evidence codes: IEA electronic annotation

The chemical reactions and pathways resulting in the formation of IMP, inosine monophosphate.

Genes annotated directly (1):
- ANIA_04464 (purine biosynthesis protein purH): involved in, IEA

Further genes annotated to more specific terms (10):
- ade1 (bifunctional aminoimidazole ribotide synthase/glycinamide ribotide synthase)
- ade13 (adenylosuccinase ADE13)
- ANIA_00495 (formyltetrahydrofolate deformylase)
- ANIA_03626 (phosphoribosylaminoimidazole carboxylase ADE2)
- ANIA_04739 (phosphoribosylaminoimidazolesuccinocarboxamide synthase)
- ANIA_06993 (xanthine phosphoribosyltransferase)
- ANIA_08121 (phosphoribosylformylglycinamidine synthase)
- ANIA_08872 (uncharacterized protein)
- ANIA_10753 (phosphoribosylglycinamide formyltransferase)
- ANIA_10837 (amidophosphoribosyltransferase)

Identifier: GO:0006188
Synonyms: IMP anabolism; IMP biosynthesis; IMP formation; IMP synthesis
Parent terms: is a purine ribonucleotide biosynthetic process; is a purine ribonucleoside monophosphate biosynthetic process; is a IMP metabolic process
Child terms with annotated genes: 'de novo' IMP biosynthetic process (9); IMP salvage (2)
